Organism: Homo sapiens
Source: miEAA, GO Annotations indirect mature

microRNAs (5):
- hsa-miR-124-3p
- hsa-miR-199a-5p
- hsa-miR-24-3p
- hsa-miR-335-5p
- hsa-miR-631

microRNA set: steroid sulfotransferase activity (GO:0050294)
